Gene set: displaced
Species: Homo sapiens
Database: Harmonizome dataset GeneRIF Biological Term Annotations
Set type: biological term
Association: gene-biological term associations from literature-supported statements describing functions of genes
Measurement: association by literature curation

Genes (31):
EGFR, SRC, IGL, HDAC1, PRMT8, CDC7, CDT1, DIABLO, KDM5A, DHX9, ROR2, BMPR2, UNC119, MAP3K7, BMP7, XIAP, RPA1, IDO1, FTMT, BIRC2, FGF2, XRCC5, ANK1, AKT1, UPF1,
CASP3, XPC, STAT5B, POT1, ARL3, APEX1
